# TRAFD1 (TRAF-type zinc finger domain containing 1)

Organism: Homo sapiens
Source: ChEA3 tissue library, lung
Content: genes co-expressed with the factor in samples of this tissue

Co-expressed genes (300):
BSDC1, IRF2, DAZAP2, ARL6IP5, PSME1, TWF2, ARAF, BST2, FBXO8, IRF9, SHISA5, RHOA, PSMB8, MAT2B, HMGN4, ARHGDIB, GBP2, MAPKAPK3, CAP1, TREX1, TRIM21, USP20, MAPRE2, ARHGEF3, SCAMP2,
LYPLA2, OSTF1, KAT5, PEF1, PARP10, GRB2, TMEM222, PSMB10, TAP1, HLA-A, UBE2L6, ABI1, SRPRA, WBP2, ABHD14B, GTF2B, FBXO7, PTPN6, DOK1, STK40, PXK, CARD16, LCP1, PPM1M, TMEM59,
BAK1, TAGLN2, HERC5, CNPY3, CASP1, ELMO2, UQCRC1, UCP2, RPS6KA1, VPS28, SLC71A1, ELF1, RARG, TANK, ABI3, PTK2B, MFNG, OASL, PRMT2, GBP1, PPP6C, MOB3C, DAXX, ZFAND6, SIPA1,
ADIPOR1, SNRPN, PRKACB, DEDD, FERMT3, TMBIM6, CNPPD1, NAGA, UBAP1, STOM, NRBP1, TMC6, IST1, B2M, SELENOT, DDX60, TMEM131L, SUSD3, FGD3, PCIF1, SNX20, GPR18, RALGDS, CD99, ZER1,
B3GALT4, HCLS1, TBC1D13, PIK3CG, DCAF5, ARF1, STAT5A, HLA-E, TUT1, DOK2, PLEKHO2, RP11-544M22.13, GALM, HBP1, TMEM129, RAC2, LSP1, FYB1, GIMAP4, CASP3, ARPC4, YPEL5, KYAT3, USP4, PPP1R11,
PIM1, CNOT8, NECAP2, SEPTIN6, BIN2, CD53, SLC9A9, ITM2A, RP11-343C2.11, CAB39, ADAM8, BTN2A2, SLA, CMTM6, B4GALT3, ARHGAP25, SASH3, JAK3, ING4, TRPV2, CCL5, CAPZA1, TPP1, GPSM3, IL10RB,
IL32, MAGED2, IRF1, RASSF5, VSIR, STX11, PEX19, DEF6, CDKN2AIP, SELPLG, MYD88, NCKIPSD, ZBTB14, ZNF143, CDC42SE2, TBC1D10A, RPA2, SNX17, TIPE2, TMBIM1, RIOK3, RNF4, GNGT2, ANXA7, THAP11,
GCNT1, GRK2, GBP5, GOLGA7, DENND2D, CRKL, ZNF410, UBA7, TERF2IP, IFITM1, LCP2, CTSW, PRKCD, HMGCL, CD244, RAB33A, PLEK, ARF6, WASHC3, LCK, FYN, R3HDM4, IL2RG, YTHDF2, ITGB2,
RASSF1, IL27RA, DCK, APOBEC3C, DRAM2, N4BP2L1, ETV7, CDC42, GMFG, CHTF8, HLA-C, SLC44A2, TMEM50A, YWHAZ, PARP16, CAPG, GABARAPL2, PLEKHB2, GIMAP7, CCDC22, MKRN1, DDOST, PCED1B, PLEKHF1, SERPINB1,
SH3BGRL, BTN3A1, TEX264, MUL1, VAMP7, CPQ, MAP2K3, ASB2, PRUNE1, IDS, DUSP10, KIFAP3, RNF10, RNF17, RAB8B, MPP1, DPP7, UBA3, TBC1D25, SH2D3C, IL16, KLHDC8B, SKAP1, POLDIP3, DPEP2,
ATOSB, HTR2C, VMA22, TMEM219, TCTA, PRKCH, TAPBP, ATP6AP2, BRK1, ARFGAP3, MTM1, MAEL, SAMD9, TAPBPL, KBTBD4, TMEM71, LPAR5, TBC1D22B, LAPTM5, MYO1G, UBAC2, ARPC2, PAPSS1, DENND1C, FLOT2,
CRABP2, CD82, TDRD7, SP140, ORAI1, TMEM140, HOMER2P1, ITGAE, ABTB1, BORCS6, ARHGAP45, C6orf62, IL2RB, PTPN7, TMEM109, LAT, CCND3, VWA5A, HLA-B, MAF1, TNFRSF1B, NIPSNAP3A, ARHGAP9, BTN3A3, CIDEB
